NDUFB5 (Homo sapiens): relations recorded in curated interaction databases

NDUFB5 interacts with ACAD9 (IntAct/BioGRID) [PMID 28514442, 33961781]; ADGRE5 (BioGRID) [PMID 33961781]; AIFM1 (BioGRID) [PMID 34079125]; AQP3 (BioGRID) [PMID 33961781]; ATG16L1 (IntAct) [PMID 20562859]; ATP5F1D (IntAct/BioGRID) [PMID 28514442, 33961781]; ATP5PB (BioGRID) [PMID 22939629, 26344197]; ATP6V1A (BioGRID) [PMID 31536960]; B4GAT1 (BioGRID) [PMID 33961781]; BCAP31 (BioGRID) [PMID 31536960]; C3AR1 (IntAct/BioGRID) [PMID 28514442, 33961781]; CENPM (BioGRID) [PMID 33961781]; CLEC4A (BioGRID) [PMID 33961781]; COX6C (BioGRID) [PMID 31536960]; COX7B (BioGRID) [PMID 31536960]; COX7C (BioGRID) [PMID 31536960]; CRELD1 (BioGRID) [PMID 33961781]; CYP2J2 (BioGRID) [PMID 33961781]; DDX39A (BioGRID) [PMID 32393512]; DLD (BioGRID) [PMID 22939629]; DNAJC30 (BioGRID) [PMID 33957083, 33961781]; DOT1L (BioGRID) [PMID 35850772]; ECSIT (IntAct/BioGRID) [PMID 26186194, 28514442, 33961781]; EIF3I (BioGRID) [PMID 26344197]; EMC1 (BioGRID) [PMID 27342126].
NDUFB5 interacts with ENPP6 (IntAct/BioGRID) [PMID 26186194, 28514442, 33961781]; ETS2 (IntAct) [PMID 35914814]; EXTL3 (BioGRID) [PMID 33961781]; FAM174A (IntAct/BioGRID) [PMID 28514442]; FFAR1 (BioGRID) [PMID 33961781]; FTL (BioGRID) [PMID 33961781]; FUT1 (IntAct/BioGRID) [PMID 28514442, 33961781]; GALNT6 (IntAct/BioGRID) [PMID 28514442, 33961781]; GJA8 (BioGRID) [PMID 33961781]; GPR34 (BioGRID) [PMID 33961781]; HDAC10 (IntAct/BioGRID) [PMID 28514442, 33961781]; HNF4A (BIND) [PMID 14988562]; HNRNPL (BioGRID) [PMID 28611215]; HSCB (IntAct/BioGRID) [PMID 28380382]; IMMP1L (IntAct/BioGRID) [PMID 31617661]; IPPK (BioGRID) [PMID 33961781]; ITM2A (IntAct/BioGRID) [PMID 28514442, 33961781]; KDSR (BioGRID) [PMID 33961781]; LAMTOR3 (BioGRID) [PMID 22939629]; LPAR1 (IntAct/BioGRID) [PMID 28514442]; LRRC31 (BioGRID) [PMID 33005030]; MARCKSL1 (BioGRID) [PMID 22939629]; MAX (BIND) [PMID 12808131]; MPV17 (BioGRID) [PMID 22939629]; MRPL58 (BioGRID) [PMID 22939629].
NDUFB5 interacts with MRPS26 (BioGRID) [PMID 22939629]; MSLN (BioGRID) [PMID 22939629]; MT-ND1 (IntAct/BioGRID) [PMID 19688755, 33961781]; MT-ND2 (BioGRID) [PMID 33961781]; MT-ND4 (IntAct/BioGRID) [PMID 19688755, 28514442, 33961781]; MT-ND5 (IntAct/BioGRID) [PMID 28514442, 33961781]; MTCH2 (BioGRID) [PMID 26344197, 31536960]; MTX1 (BioGRID) [PMID 31536960]; MYC (BIND) [PMID 12808131]; NCALD (IntAct/BioGRID) [PMID 28514442, 33961781]; NCSTN (IntAct/BioGRID) [PMID 26496610]; NDUFA1 (BioGRID) [PMID 33961781]; NDUFA10 (IntAct) [PMID 19688755]; NDUFA11 (IntAct/BioGRID) [PMID 19688755, 24344204]; NDUFA12 (IntAct/BioGRID) [PMID 19688755, 24344204, 33961781]; NDUFA13 (IntAct/BioGRID) [PMID 19688755, 28514442, 33961781]; NDUFA2 (IntAct) [PMID 19688755]; NDUFA3 (BioGRID) [PMID 33961781]; NDUFA4 (IntAct/BioGRID) [PMID 19688755, 27499296]; NDUFA5 (IntAct/BioGRID) [PMID 19688755, 33961781]; NDUFA6 (IntAct) [PMID 12611891, 19688755]; NDUFA7 (IntAct/BioGRID) [PMID 19688755, 33961781]; NDUFA8 (IntAct/BioGRID) [PMID 19688755, 26186194, 28514442, 33961781]; NDUFA9 (IntAct/BioGRID) [PMID 19688755, 24344204, 33961781]; NDUFAF1 (IntAct/BioGRID) [PMID 28514442, 33961781].
NDUFB5 interacts with NDUFAF3 (BioGRID) [PMID 33961781]; NDUFAF4 (BioGRID) [PMID 27499296, 33961781]; NDUFB1 (IntAct/BioGRID) [PMID 28514442, 33961781]; NDUFB10 (IntAct/BioGRID) [PMID 19688755, 28514442, 31536960, 33961781]; NDUFB11 (IntAct/BioGRID) [PMID 19688755, 28514442, 33961781]; NDUFB3 (IntAct/BioGRID) [PMID 19688755, 28514442, 33961781]; NDUFB6 (IntAct/BioGRID) [PMID 28514442, 33961781]; NDUFB7 (IntAct/BioGRID) [PMID 19688755, 28514442, 33961781]; NDUFB8 (IntAct/BioGRID) [PMID 19688755, 28514442, 31536960, 33961781]; NDUFB9 (IntAct/BioGRID) [PMID 19688755, 22939629, 28514442, 33961781]; NDUFC2 (IntAct/BioGRID) [PMID 19688755, 28514442, 33961781]; NDUFS1 (IntAct/BioGRID) [PMID 19688755, 22939629, 26344197, 31536960]; NDUFS2 (IntAct/BioGRID) [PMID 19688755, 33961781]; NDUFS3 (IntAct/BioGRID) [PMID 19688755, 26186194, 27499296, 28514442, 33961781]; NDUFS4 (IntAct/BioGRID) [PMID 19688755, 22939629]; NDUFS5 (IntAct/BioGRID) [PMID 19688755, 24344204, 33961781]; NDUFS6 (IntAct/BioGRID) [PMID 19688755, 28514442, 33961781]; NDUFS7 (IntAct/BioGRID) [PMID 19688755, 22939629, 28514442, 33961781]; NDUFS8 (IntAct/BioGRID) [PMID 19688755, 33961781]; NDUFV1 (IntAct) [PMID 19688755]; NDUFV2 (IntAct/BioGRID) [PMID 19688755, 33961781]; NDUFV3 (IntAct/BioGRID) [PMID 19688755, 33961781]; OMA1 (IntAct/BioGRID) [PMID 31617661]; OPRL1 (BioGRID) [PMID 33961781]; PARL (IntAct/BioGRID) [PMID 31617661].
NDUFB5 interacts with PIPSL (BioGRID) [PMID 33961781]; PRNP (BioGRID) [PMID 36543142]; PSME3 (BioGRID) [PMID 33961781]; PSME3IP1 (BioGRID) [PMID 33961781]; PSMG3 (IntAct/BioGRID) [PMID 28514442, 33961781]; RNF4 (BioGRID) [PMID 29180619]; SAMD1 (IntAct/BioGRID) [PMID 26496610]; SCAND1 (IntAct/BioGRID) [PMID 32296183]; SFXN1 (BioGRID) [PMID 34079125]; SLC25A3 (BioGRID) [PMID 22939629]; SLC25A51 (BioGRID) [PMID 32877691]; SORT1 (IntAct/BioGRID) [PMID 26496610]; SPAG9 (BioGRID) [PMID 33961781]; SYNCRIP (IntAct/BioGRID) [PMID 26496610]; TACR1 (IntAct/BioGRID) [PMID 28514442, 33961781]; TAF1 (BIND) [PMID 12808131]; TIMMDC1 (IntAct/BioGRID) [PMID 24344204, 33961781]; TMEM126B (BioGRID) [PMID 33961781]; TMEM140 (BioGRID) [PMID 33961781]; TMEM185A (BioGRID) [PMID 33961781]; TTYH1 (BioGRID) [PMID 33961781]; UQCRC2 (BioGRID) [PMID 26344197]; VNN2 (BioGRID) [PMID 33961781]; YIPF3 (IntAct/BioGRID) [PMID 28514442, 33961781]; ZRANB1 (BioGRID) [PMID 35944360].
NDUFB5 is affected by FAD (IntAct) [PMID 14681455, 16756485, 16828051, 24344204, 30030361]; FMN(3-) (IntAct) [PMID 14681455, 16756485, 16828051, 24344204, 30030361]; Fe2S2 iron-sulfur cluster (IntAct) [PMID 14681455, 16756485, 16828051, 24344204, 30030361]; Fe4S4 iron-sulfur cluster (IntAct) [PMID 14681455, 16756485, 16828051, 24344204, 30030361]; iron-sulfur cluster (IntAct) [PMID 14681455, 16756485, 16828051, 24344204, 30030361].
NDUFB5 is in a complex with MT-ND1 (IntAct/CORUM) [PMID 12611891, 14681455, 16756485, 16828051, 24344204, 30030361]; MT-ND2 (IntAct/CORUM) [PMID 12611891, 14681455, 16756485, 16828051, 24344204, 30030361]; MT-ND3 (IntAct/CORUM) [PMID 12611891, 14681455, 16756485, 16828051, 24344204, 30030361]; MT-ND4 (IntAct/CORUM) [PMID 14681455, 15317750, 16756485, 16828051, 24344204, 30030361]; MT-ND4L (IntAct/CORUM) [PMID 12611891, 14681455, 16756485, 16828051, 24344204, 30030361]; MT-ND5 (IntAct/CORUM) [PMID 12611891, 14681455, 15317750, 16756485, 16828051, 24344204 and 1 more]; MT-ND6 (IntAct/CORUM) [PMID 12611891, 14681455, 16756485, 16828051, 24344204, 30030361]; NDUFA1 (IntAct/CORUM) [PMID 12611891, 14681455, 16756485, 16828051, 24344204, 30030361]; NDUFA10 (IntAct/CORUM) [PMID 12611891, 14681455, 16756485, 16828051, 24344204, 30030361]; NDUFA11 (IntAct/CORUM) [PMID 12611891, 14681455, 16756485, 16828051, 24344204, 30030361]; NDUFA12 (IntAct/CORUM) [PMID 12611891, 14681455, 16756485, 16828051, 24344204, 30030361]; NDUFA13 (IntAct/CORUM) [PMID 12611891, 14681455, 16756485, 16828051, 24344204, 30030361]; NDUFA2 (IntAct/CORUM) [PMID 12611891, 14681455, 16756485, 16828051, 24344204, 30030361]; NDUFA3 (IntAct/CORUM) [PMID 12611891, 14681455, 16756485, 16828051, 24344204, 30030361]; NDUFA4 (CORUM) [PMID 12611891, 15317750]; NDUFA5 (IntAct/CORUM) [PMID 12611891, 14681455, 16756485, 16828051, 24344204, 30030361]; NDUFA6 (IntAct/CORUM) [PMID 12611891, 14681455, 16756485, 16828051, 24344204, 30030361]; NDUFA7 (IntAct/CORUM) [PMID 12611891, 14681455, 16756485, 16828051, 24344204, 30030361]; NDUFA8 (IntAct/CORUM) [PMID 12611891, 14681455, 16756485, 16828051, 24344204, 30030361]; NDUFA9 (IntAct/CORUM) [PMID 12611891, 14681455, 16756485, 16828051, 24344204, 30030361]; NDUFAB1 (IntAct/CORUM) [PMID 12611891, 14681455, 15317750, 16756485, 16828051, 24344204 and 1 more]; NDUFB1 (IntAct/CORUM) [PMID 12611891, 14681455, 15317750, 16756485, 16828051, 24344204 and 1 more]; NDUFB10 (IntAct/CORUM) [PMID 12611891, 14681455, 15317750, 16756485, 16828051, 24344204 and 1 more]; NDUFB11 (IntAct/CORUM) [PMID 12611891, 14681455, 15317750, 16756485, 16828051, 24344204 and 1 more]; NDUFB2 (IntAct/CORUM) [PMID 12611891, 14681455, 15317750, 16756485, 16828051, 24344204 and 1 more].
NDUFB5 is in a complex with NDUFB3 (IntAct/CORUM) [PMID 12611891, 14681455, 15317750, 16756485, 16828051, 24344204 and 1 more]; NDUFB4 (IntAct/CORUM) [PMID 12611891, 14681455, 15317750, 16756485, 16828051, 24344204 and 1 more]; NDUFB6 (IntAct/CORUM) [PMID 12611891, 14681455, 15317750, 16756485, 16828051, 24344204 and 1 more]; NDUFB7 (IntAct/CORUM) [PMID 12611891, 14681455, 15317750, 16756485, 16828051, 24344204 and 1 more]; NDUFB8 (IntAct/CORUM) [PMID 12611891, 14681455, 15317750, 16756485, 16828051, 24344204 and 1 more]; NDUFB9 (IntAct/CORUM) [PMID 12611891, 14681455, 15317750, 16756485, 16828051, 24344204 and 1 more]; NDUFC1 (IntAct/CORUM) [PMID 12611891, 14681455, 16756485, 16828051, 24344204, 30030361]; NDUFC2 (IntAct/CORUM) [PMID 12611891, 14681455, 15317750, 16756485, 16828051, 24344204 and 1 more]; NDUFS1 (IntAct/CORUM) [PMID 12611891, 14681455, 16756485, 16828051, 24344204, 30030361]; NDUFS2 (IntAct/CORUM) [PMID 12611891, 14681455, 16756485, 16828051, 24344204, 30030361]; NDUFS3 (IntAct/CORUM) [PMID 12611891, 14681455, 16756485, 16828051, 24344204, 30030361]; NDUFS4 (IntAct/CORUM) [PMID 12611891, 14681455, 16756485, 16828051, 24344204, 30030361]; NDUFS5 (IntAct/CORUM) [PMID 12611891, 14681455, 16756485, 16828051, 24344204, 30030361]; NDUFS6 (IntAct/CORUM) [PMID 12611891, 14681455, 16756485, 16828051, 24344204, 30030361]; NDUFS7 (IntAct/CORUM) [PMID 12611891, 14681455, 16756485, 16828051, 24344204, 30030361]; NDUFS8 (IntAct/CORUM) [PMID 12611891, 14681455, 16756485, 16828051, 24344204, 30030361]; NDUFV1 (IntAct/CORUM) [PMID 12611891, 14681455, 16756485, 16828051, 24344204, 30030361]; NDUFV2 (IntAct/CORUM) [PMID 12611891, 14681455, 16756485, 16828051, 24344204, 30030361]; NDUFV3 (IntAct/CORUM) [PMID 12611891, 14681455, 16756485, 16828051, 24344204, 30030361].